Transcription factor: ZBTB37 (zinc finger and BTB domain containing 37)
Species: Homo sapiens
Database: ChEA3 tissue library, innate immunity
Content: genes co-expressed with the factor in samples of this tissue

Co-expressed genes (300):
PTAR1, NBAS, BLTP1, NHLRC2, BRWD1, NXPE3, ZNF470, ZNF678, SBF2, ZFP14, APPBP2, SCAI, HERC1, TAOK1, TTC17, LARGE1, MAN1A2, ARID2, SYNE2, ZC3H6, TMEM106B, AGO3, CNKSR2, GOLM2, KIF27,
ZFP30, MBD5, ALG10B, ZNF33B, ZYG11B, RPGRIP1L, AKAP9, FAM169A, LRIG2, TTBK2, NF1, NCOA6, TSHZ2, SSBP2, PACRGL, TNRC6B, MINDY2, RFC1, ZNF292, ELP1, AGO1, MIGA1, ZNF445, ZNF605, CTD-2192J16.17,
HACE1, WDR27, ZKSCAN1, SLC35E2A, PCNX4, STARD9, DDX6, SANBR, ZNF260, PCDHA4, NUDT21, PHC3, COL19A1, ATP8A2, DPY19L3, TBL1XR1, ZBTB44, HERC2, UBN2, XKR4, ZNF714, RP1-283E3.4, ZNF471, TPR, CLASP1,
LRRC58, PANK3, CSPG4P12, DPY19L4, MIB1, RMDN1, SNAPC3, NKTR, GABRG3, PHF3, SCRN3, ARHGEF12, CEP97, FTO, UBA5, GJC1, ARHGEF9, CPLANE1, ZNF148, ZNF778, TTPAL, DISP2, ALMS1, SYNE1, FRYL,
DNAH14, DOCK7, MACF1, HP1BP3, SCUBE2, CCDC191, FAM199X, BMPR1A, KMT2A, DNAJC10, FER, USP49, SLC25A36, BRD10, GPRASP3, ZNF37BP, FAM27E3, NR2C2, ZNF549, NSD3, SECISBP2L, ZSCAN12, ZNF862, SLMAP, SLC4A8,
APC, CHD6, ICA1L, ABCA8, ATRX, ZC3H14, PCMTD2, SUN1, ZNF677, AS3MT, BOD1L1, EIF4B, INTU, SVOP, HOOK3, ZNF644, LRRC37BP1, SREK1, ZMAT1, PRKD1, PYGO1, SIK2, DDHD2, TMEM67, HSD11B1L,
ELK4, DDX17, MPPED2, CCDC40, ZNF264, TAF1, DNAH10OS, HUNK, ERBIN, TASOR, CALN1, HELZ, MRTFB, KIAA1143, TCEANC2, NPEPPS, CHD9, G3BP2, GPATCH2, ARB2A, SYT16, TMX4, KAT6A, ZZZ3, CFAP263,
ANGEL2, PEX1, MTX3, SENP7, PLA2G12A, PURA, GOLGB1, ZNF275, EIF4G3, CSDE1, ZNF558, RAPGEF4, MYO9A, ZNF623, CTD-2207O23.12, HACD3, PJA2, KAT6B, GAN, SMAD5, CFAP97, USP34, RUFY2, WDR17, GPALPP1,
RIMKLA, TTLL7, SYNJ2BP, MBTD1, DNAJB14, BAZ2B, CANX, FILIP1, USF3, FAM227A, MTR, GNAL, ANKRD13C, RAB33B, ZNF91, MARCHF6, SLC39A10, AKAP11, TTC8, RBMS3, RAB11FIP2, LNPK, TCEA1P2, DCAF17, UGGT2,
NPHP1, MKLN1, PPP1R12B, VSNL1, PNISR, TNKS, RPRD1A, AVL9, CCDC90B, DBT, DYNC2LI1, LAMA1, OBSCN, HERC2P9, RHOJ, IFT81, ADAMTS6, QSER1, C12orf76, ACACA, SPAST, TOP2B, HECTD4, PSIP1, TCF12,
ZNF638, GSK3B, RYR3, ZNF8, ROCK2, ZNF385D, CDH8, SMCHD1, CCDC180, CAPN7, SMC5, SCN1A, SACS, DYNC2H1, MRPL42, CLCN3, CEP170, ATM, CREBZF, ZMYM4, ASAP3, ANKRD36, CLCC1, BCLAF3, TMEM64,
DNAJC18, CBFA2T2, ADAM22, RORA, DENND5B, PCYT1B, MACROD2, SETD2, ARL10, UBXN7, TTC3, SLC71A3P, MSI2, PTGR2, TUNAR, ZNF785, ZNF347, ZNF354C, C3orf70, TNRC6A, ZNF154, KMT2C, ZNF793, SMC1A, ZNF770
